# non-syndromic X-linked intellectual disability 99

Organism: Drosophila melanogaster
Source: Alliance of Genome Resources disease annotations
Evidence codes: IEA electronic annotation

A non-syndromic X-linked intellectual disability characterized by developmental delay, hypotonia, and variable behavioral abnormalities that has material basis in hemizygous mutation in the USP9X gene on chromosome Xp11.4.

Associated genes (1):
- faf (fat facets): implicated via orthology, IEA based on USP9X (Hsa)

Identifier: DOID:0112026
Synonyms: MRX99; XLID99; X-linked intellectual developmental disorder 99; X-linked intellectual disability 99; X-linked mental retardation 99
Parent terms: is a non-syndromic X-linked intellectual disability; is a X-linked recessive disease
